# ZNF607 (zinc finger protein 607)

Organism: Homo sapiens
Source: ChEA3 tissue library, upper GI
Content: genes co-expressed with the factor in samples of this tissue

Co-expressed genes (300):
MTND1P22, RP11-301M17.1, RP11-162A23.5, RP11-486M3.3, YIPF7, HMGB1P20, RP11-83M16.3, RPL21P108, RPS26P47, ATP6V0E2, RPS26P3, MTCO2P19, NAA16, TEX35, ZNF815P, NAGS, DNPEP, AP000705.8, CXADR, NFAT5, RP11-390K5.1, CYP2C9, CCDC183, CDC14A, INO80D,
PIP5K1B, SETD4, PDZK1, RPSAP70, FNIP2, RP11-309L24.4, RP11-211A18.2, ACOT8, GNA12, ALKBH8, NOXO1, STARD7, RPL7AP8, TUT1, RP5-994D16.12, ZDHHC5, RNF135, SMARCC2, MASTL, RP11-206L10.8, FRG1EP, SETP9, PPP1R14B, RP11-274B21.3, MST1L,
RP11-472I20.5, LRRC9, RASGRF1, C11orf65, NKAIN3, CCNF, BTLA, CDRT4, PRPF18, ZNF433, CDK4P1, HLA-H, NCR1, RP11-448G4.2, EEF1A1P30, ZNF648, C17orf58, SMG9, SLC4A3, DYNLT2, RPS5, AGAP6, RPS4XP4, JSRP1, U40455.1,
AC005189.6, RP11-157F20.1, TTF2, RP11-1070B7.3, TIGD1, SOX5, BTNL2, RP11-345P4.6, RP11-341D18.6, SVIP, RP11-385J1.3, WASF2, SH3TC1, NOS3, PNMA3, H3-5, UTP3, RHBDL2, PREP, ARHGAP42P4, NAA25, RP11-267M23.6, TLK1, HOOK2, RP11-1277A3.2,
NRIP1, HNRNPA1P16, COP1, PDF, GRM4, RPS20P14, MAP6D1, FTH1P20, TLCD4, FOXQ1, ZNF718, YDJC, PAK2, ZBED4, C1D, SINHCAFP1, MEF2B, TAF5L, FIGNL1, GEMIN8, NUP62, SLC38A4, TSGA13, PHF5A, SLC44A2,
ITGA11, CYP4V2, DERL1, SLC68A2P, RRAGB, AC016712.2, SERPINA10, WHRN, FTH1P15, IL12B, TNN, ZNF90, RPS4XP16, DISP1, EVA1A, ZNF699, PRKD3, CKMT2, ENOSF1, AC004076.7, RP11-98J23.2, RPL7P19, RP11-26H16.1, SUGCT, SLC25A34,
ARHGAP17, SLC39A9, EEF1D, ATP6V1G1P7, SAP130, CBARP, MESD, RPL12P10, RPL31P63, ARMCX7P, TMEM74B, AC016582.2, SLC67A1-AS, RP11-288G3.3, PRICKLE3, FTH1P7, AFG2A, TUBD1, C6orf47, DDIAS, GABRB1, SLC29A2, RP11-305M3.2, PRMT5, PGAP1,
RP11-460G11.2, ZNF845, RDH16, CGB1, MCRS1, ZNF235, FOXN3, PHKA2, ZNF32, RBM12B, ACMSD, RAB40C, SASH1, AKR7L, AC009961.2, COPS7A, RP3-449O17.1, RPS23P1, TIMCC, CROCCP2, RP11-313M3.1, SLC38A3, JADE1, CA8, RPLP1P6,
PPP1R9B, ZNF142, RP11-111K18.1, EPB41L5, RPL7AP11, SMPD4, LDLRAD4, ZNF321P, MTREX, ZNF624, KCTD11, MROH8, GLRB, HNRNPCP2, EOGT, KDM8, QKI, KCNC2, API5, HADH, PTTG2, MBD5, TJP2, COG8, GTF2H1,
DCP1A, ALKBH6, ADGRF5P1, MRPS5, TMEM191B, CNN2, AC002366.3, UBR5, RAET1G, SUGT1, RP11-386M24.4, GBA1, RPL21P135, EEF2K, CCDC66, AC104451.2, RPS21P4, STK36, EXOC3, TEDDM1, THRB, SRGAP2, HOXA10, MLIP, ODR4,
ANAPC7, ZNF623, PFN1P3, HSP90AB4P, CHST4, MST1P2, RPL21P3, LYLDT1, NKAPP1, MRPL36, R3HDM2, ENKUR, PAICS, RP11-333E13.2, XRCC3, DEXI, TINCR, RP11-734E19.1, SFRP4, SH3BP1, LRRC37A16P, PARGP1, CBLC, AC097523.1, CFAP161,
PSMD7, MNMIP1, SMARCC1, MGAT2, ZSCAN1, PCBP2, PYM1, NAA60, EIF4ENIF1, SLC35D1, XYLB, MAZ, IGFL1, LA16C-306E5.2, ST6GALNAC6, ANKMY1, DOHH, FRG1DP, TAF4B, TIGD2, FHDC1, RP11-777B9.5, RIN3, IFT70A, LINC02881
